Organism: Homo sapiens
Source: Harmonizome dataset GWASdb SNP-Phenotype Associations
Set type: phenotype
Association: gene-phenotype associations by manual GWAS curation
Measurement: genetic association by data aggregation from genome-wide association and other genetic association studies

Genes (365):
HLA-DRA, IL23R, STAT4, TSBP1, LPP, ATG16L1, NOTCH4, TNXB, BLTP1, OTUD3, ATXN2, ITGAM, HLA-DPA1, ERBB3, BAG6, TAP2, MCCD1, CARINH, HLA-F-AS1, EHMT2, CLEC16A, HLA-DMB, C2, NAA25, CD58,
NKX2-3, ETS1, CTSH, HLA-DQA2, HLA-DQB2, HLA-DRB4, IL13, EVI5, TAGAP, ZGPAT, CFB, TRAF1, TNFRSF1A, TNFSF14, AHI1, TNPO3, LACC1, BTNL2, PUS10, TNIP1, HLA-DQA1, TNFAIP3, GSDMB, CEP43, MST1,
MMEL1, BACH2, GLIS3, ANKRD55, CD86, SIRPG, IL2RA, HLA-DMA, CCR6, CD69, IFIH1, PRKD2, CYP24A1, METTL1, CDSN, PSORS1C1, POU5F1, CTLA4, CBLB, STAT3, SP140, PTPN2, TNFSF15, TCF19, SLC30A7,
KIF1B, BANK1, RNF5, BRD2, NCOA5, SPRED2, PPT2, CDKAL1, ZMIZ1, STAT2, LOC100506459, ITLN1, JAZF1, INAVA, ATXN2L, AGAP2, HORMAD2, SBNO2, DHX16, ICOSLG, AGER, TIMMDC1, MALT1, CD247, CD6,
IGF2, PHRF1, DKKL1, MAPK1, ZNF767P, SKAP2, ICOS, RNASEL, HLA-DPB1, PXK, PLEK, PVT1, ARHGAP31, CD40, CLECL1, CD226, SPATA2, MPV17L2, MERTK, C6orf15, ADAD1, SLC15A2, UBASH3A, BATF, CIMAP1B,
IL7R, CTNNA3, MLANA, ZFP90, LOC100506047, SLC44A4, IL17REL, MACIR, FAM107A, HLA-F, RPS6KB1, KCNMA1, ZBTB46, MANBA, SOX5, PRRC2A, HSPA1L, WHR1, MGAT5, EPS15L1, SKIC2, HCG22, HACE1, PRKRA, SPEF2,
LOC100294145, NELFE, SAE1, AK5, SUMF1, MSH5, MPHOSPH9, MYNN, SNHG28, TMEM39A, CLSTN2, SYK, GRB10, ARHGEF10, GPC5, PVR, ZNF433, KIF21B, VAV2, TRIM31, KANK1, MUCL3, LINC01551, ASAP1, PDZRN4,
CSMD1, LEKR1, NDFIP1, DNAJB11, RAPGEF5, RPL5, RREB1, RELN, FCRL3, NRXN1, MOG, C1GALT1, ALPK2, TRIM2, EGFL6, CHST12, PLCL2, NLRP11, CARMIL1, SLC24A3, TIAM1, TOGARAM2, TLL1, PCSK5, YWHAG,
MET, AXDND1, OPCML, TG, KPNB1, IL12A, LOC100506023, NCKAP5, GPR75-ASB3, SAMD12, VTI1A, POPDC3, POU2F3, FHIT, DDX39B, IMMP2L, HSDL1, ETV6, CDH18, PCDH7, DYSF, DIPK1A, ELMO1, ERBB4, PHACTR2,
HS6ST3, TRIM10, HDAC9, SDCBP2, NXN, TBC1D4, CLDN14, RNF213, PARD3B, TNKS, SMAD3, EFNA5, APBB1IP, MCTP2, CNDP2, GRM7, DGKQ, DPPA2, PKIA, HEMK1, RBMS3, CCHCR1, MAML3, GATC, CYFIP1,
NKAIN2, ALDH1A2, EVA1A, HSD17B2, CD300A, ZNF423, NSD1, CASK, COL27A1, SLIT3, NPHS2, DENND1A, ERG, TGFBR3, LRRC4C, PSORS1C2, ANKRD26P3, GRIK1, NRG1, GALNT17, CTNND2, STX8, E2F5, MAGEB10, TNP2,
RBFOX1, TRAPPC9, ST6GALNAC3, LOC388210, CACNA2D1, CPVL, MUC22, PTCHD1-AS, CPE, KSR2, ARHGEF12, CADM2, MUC21, SYN3, ZBTB20, CRACD, CPNE4, AACS, RIN2, BABAM2, ARHGEF3, TRIM26, ASB3, APOM, DNAAF4,
A2ML1, PLXNA2, CNTN6, ROBO2, OSBP2, NCF4, IL6, EPHA6, SFSWAP, LOC158435, RPS6KA1, ARHGAP17, PPP3CA, ZFP69, IL7, RAB3B, HNRNPLL, RRP1B, ALK, ARMC9, GFI1, AGBL1, KDM4C, TSPAN16, IRAK2,
GRIK4, GIMAP1-GIMAP5, DSCAML1, NOL10, TENM4, CENPM, AGPAT1, CHODL, RSPO2, NPAS3, C1QB, SUSD3, DOCK2, SORBS2, CADPS2, FBXO32, USP8, HPGDS, DNM3, LRRK1, UNC5B, PTGER3, CTNNA2, ICAM3, PDZD2,
CDH11, TTYH2, IL12RB2, HAPLN1, COL25A1, PAK5, TAFA1, MXD1, HDGFL3, DIAPH1, CYB5B, LOC440600, KLRB1, DSCAM, STK39

Gene list: patchy sclerosis of radial diaphysis
Link: http://jjwanglab.org/gwasdb/gwasdb2/gwasdb2/go_trait/HP:0004030
